regulation of actin filament-based process
Danio rerio, Gene Ontology annotations

Any process that modulates the frequency, rate or extent of any cellular process that depends upon or alters the actin cytoskeleton.

Identifier: GO:0032970
Parent terms: is a regulation of cellular process
Regulates: regulates actin filament-based process
Child terms with annotated genes: regulation of actin cytoskeleton organization (130)
Aspect: biological process
Evidence codes: IBA biological aspect of ancestor

Genes annotated directly (1):
- abracl (ABRA C-terminal like): involved in, IBA

Further genes annotated to more specific terms (130):
- abitram (actin binding transcription modulator)
- abl1 (ABL proto-oncogene 1, non-receptor tyrosine kinase)
- add1 (adducin 1 (alpha))
- add2 (adducin 2 (beta))
- add3b (adducin 3 (gamma) b)
- alkbh4 (alkB homolog 4, lysine demethylase)
- ap1ar (adaptor related protein complex 1 associated regulatory protein)
- arhgap17a (Rho GTPase activating protein 17a)
- arhgap17b (Rho GTPase activating protein 17b)
- arhgap44a (Rho GTPase activating protein 44a)
- arhgef10 (Rho guanine nucleotide exchange factor 10)
- arhgef10la (Rho guanine nucleotide exchange factor 10 like a)
- arhgef10lb (Rho guanine nucleotide exchange factor 10 like b)
- arhgef11 (Rho guanine nucleotide exchange factor 11)
- arhgef15a (Rho guanine nucleotide exchange factor 15a)
- arhgef16 (Rho guanine nucleotide exchange factor 16)
- arhgef19 (Rho guanine nucleotide exchange factor 19)
- arhgef5 (Rho guanine nucleotide exchange factor 5)
- arpin (actin related protein 2/3 complex inhibitor)
- atrn (attractin)
- baiap2a (BAR/IMD domain containing adaptor protein 2a)
- baiap2b (BAR/IMD domain containing adaptor protein 2b)
- baiap2l1a (BAR/IMD domain containing adaptor protein 2 like 1a)
- baiap2l1b (BAR/IMD domain containing adaptor protein 2 like 1b)
- baiap2l2b (BAR/IMD domain containing adaptor protein 2 like 2b)
- brk1 (BRICK1 subunit of SCAR/WAVE actin nucleating complex)
- capzb (capping actin protein of muscle Z-line subunit beta)
- cdc42ep1b (CDC42 effector protein 1b)
- cdc42ep4b (CDC42 effector protein 4b)
- cdc42ep5 (CDC42 effector protein 5)
- cisha (cytokine inducible SH2 containing protein a)
- cracd (capping protein inhibiting regulator of actin dynamics)
- cyfip1 (cytoplasmic FMR1 interacting protein 1)
- cyria (CYFIP related Rac1 interactor A)
- dbnlb (drebrin like b)
- ect2 (epithelial cell transforming 2)
- efna5a (ephrin A5a)
- efna5b (ephrin A5b)
- ek1 (eph-like kinase 1)
- evla (Enah/Vasp-like a)
- evlb (Enah/Vasp-like b)
- fam49al (family with sequence similarity 49 member A, like)
- fhod1 (formin homology 2 domain containing 1)
- fhod3a (formin homology 2 domain containing 3a)
- fhod3b (formin homology 2 domain containing 3b)
- flii (FLII actin remodeling protein)
- fnbp1a (formin binding protein 1a)
- gsna (gelsolin a)
- hip1ra (huntingtin interacting protein 1 related a)
- hip1rb (huntingtin interacting protein 1 related b)
- im:7139070 (im:7139070)
- kank1a (KN motif and ankyrin repeat domains 1a)
- kank1b (KN motif and ankyrin repeat domains 1b)
- kank2 (KN motif and ankyrin repeat domains 2)
- kank4 (KN motif and ankyrin repeat domains 4)
- klhl41a (kelch like family member 41a)
- klhl41b (kelch like family member 41b)
- limk1b (LIM domain kinase 1b)
- lmod1a (leiomodin 1a (smooth muscle))
- lmod1b (leiomodin 1b (smooth muscle))
- lmod2a (leiomodin 2 (cardiac) a)
- lmod2b (leiomodin 2 (cardiac) b)
- lmod3 (leiomodin 3 (fetal))
- mgat1b (alpha-1,3-mannosyl-glycoprotein 2-beta-N-acetylglucosaminyltransferase b)
- mlst8 (MTOR associated protein, LST8 homolog (S. cerevisiae))
- mtpn (myotrophin)
- mylka (myosin, light chain kinase a)
- naa20 (N-alpha-acetyltransferase 20, NatB catalytic subunit)
- nck1b (NCK adaptor protein 1b)
- neb (nebulin)
- ngef (neuronal guanine nucleotide exchange factor)
- nrap (nebulin-related anchoring protein)
- obscna (obscurin, cytoskeletal calmodulin and titin-interacting RhoGEF a)
- pak1 (p21 protein (Cdc42/Rac)-activated kinase 1)
- pfn1 (profilin 1)
- pfn2b (profilin 2b)
- ppm1f (protein phosphatase, Mg2+/Mn2+ dependent, 1F)
- rbm24a (RNA binding motif protein 24a)
- rhoab (ras homolog gene family, member Ab)
- rhoac (ras homolog gene family, member Ac)
- rhobtb1 (Rho related BTB domain containing 1)
- rhobtb2b (Rho related BTB domain containing 2b)
- rhobtb4 (Rho related BTB domain containing 4)
- rhocb (ras homolog family member Cb)
- rhoga (ras homolog family member Ga)
- rhpn2 (rhophilin, Rho GTPase binding protein 2)
- rnf2 (ring finger protein 2)
- rock1 (Rho-associated, coiled-coil containing protein kinase 1)
- rock2a (rho-associated, coiled-coil containing protein kinase 2a)
- rock2b (rho-associated, coiled-coil containing protein kinase 2b)
- rttn (rotatin)
- scin (scinderin)
- scinlb (scinderin like b)
- si:ch211-176g13.8 (si:ch211-176g13.8)
- si:ch211-203d1.3 (si:ch211-203d1.3)
- si:ch211-218o21.4 (si:ch211-218o21.4)
- si:ch211-236d3.4 (si:ch211-236d3.4)
- si:ch73-15b2.5 (si:ch73-15b2.5)
- si:ch73-362m14.4 (si:ch73-362m14.4)
- si:dkey-23k10.3 (si:dkey-23k10.3)
- si:dkey-40c11.2 (si:dkey-40c11.2)
- smyd2a (SET and MYND domain containing 2a)
- sptb (spectrin, beta, erythrocytic)
- sptbn1 (spectrin, beta, non-erythrocytic 1)
- sptbn2 (spectrin, beta, non-erythrocytic 2)
- ssh1a (slingshot protein phosphatase 1a)
- ssh1b (slingshot protein phosphatase 1b)
- ssh2a (slingshot protein phosphatase 2a)
- ssh2b (slingshot protein phosphatase 2b)
- styxl2 (serine/threonine/tyrosine interacting like 2)
- synpo2a (synaptopodin 2a)
- synpo2b (synaptopodin 2b)
- synpo2lb (synaptopodin 2-like b)
- tesk1a (testis associated actin remodelling kinase 1a)
- tesk1b (testis associated actin remodelling kinase 1b)
- thraa (thyroid hormone receptor alpha a)
- thrab (thyroid hormone receptor alpha b)
- tmod1 (tropomodulin 1)
- tmod2 (tropomodulin 2)
- trip10a (thyroid hormone receptor interactor 10a)
- ttn.1 (titin, tandem duplicate 1)
- twf2b (twinfilin actin-binding protein 2b)
- vaspb (vasodilator stimulated phosphoprotein b)
- vill (villin-like)
- wasa (WASP actin nucleation promoting factor a)
- wasf2 (WASP family member 2)
- wasf3a (WASP family member 3a)
- washc5 (WASH complex subunit 5)
- zgc:109889 (zgc:109889)
- zgc:158689 (zgc:158689)
